Organism: Homo sapiens
Source: Enrichr library Rummagene signatures
Set type: gene sets mined from supplementary tables of open-access papers
Resource: https://rummagene.com/

Labelled down (351):
SSX2B, REV3L, NECAP1, PTP4A2, UGT1A10, KCNG1, PPP1R15B, MORF4L2, MMP23B, TRIM3, RIPPLY2, ZNF518A, PARD3B, SLC1A7, CARD19, PGR, UGT1A4, FBXO31, GALNT9, CTDSP2, PUDP, WT1, CD24, BBX, SSX5,
SYN2, SMPD1, HDAC7, CDC50A, CNOT1, HOXC6, PPP5C, UGT1A7, DHFR2, GLIS3, SH3BP5, ZBTB17, ARHGAP44, SV2C, DSCAM, EMX2, RSBN1L, CEL, CFLAR, MIEN1, ADAM19, PAX2, PARD6G, HOXD8, MAPRE3,
IFNG, RBM5, PRKX, SFI1, GBP5, TANC1, FEM1A, TAL1, ZNF710, CDK11A, SNRPB2, GALNTL6, MAGI2, EXPH5, NXF2B, PARVG, ACSS1, HARBI1, CYTH2, PHF1, TBR1, PPARA, UBXN6, WLS, RABL3,
UBXN2B, IGF2BP3, UBE2L3, DNPEP, BAIAP2, UBE2L5, KCNJ16, LBX2, PEA15, LZTS2, APOO, ALB, LEPR, KLC3, FAM25G, GJD2, HSDL1, NAALADL2, FAM169A, TLN2, FAR2, NR4A1, TRDN, GPC5, HOXA7,
TG, CCL15, HACD2, IGLL1, TONSL, RASSF8, OPN1MW3, RHBDL2, UGGT1, LMTK1, SSX9P, DLG5, SSX6P, KIAA0825, RAI2, CASZ1, FGD4, PDPK2P, KDM4A, JMJD1C, SHROOM1, KIAA0930, SAT2, MRPL48, ZBTB46,
CDK11B, AGAP1, MRPS9, QSOX1, EXOSC7, CDC42BPA, FAM25C, NEDD4L, CNTN2, SEMA3F, RANBP2, MYCLP1, RARA, UGT1A5, GSTM3, GPATCH2, ENTHD1, INPP4B, SLA, HOXA5, LSS, FAM25A, IGLL5, RNFT1, NXF2,
RAB3B, PRKCQ, KTI12, EIF1AX, LDLRAD4, FHIP1A, ANXA8L1, SSBP1, STK16, CLCA4, PTK7, MYCL, PDPK1, NAV1, ZBTB20, CYP1B1, SSX4B, ITCH, SLC48A1, DBH, ANXA8, EIF1AY, RFX3, OPN1LW, CACNA1G,
TPM4, HNRNPLL, ASB6, RBBP4, TUBA4A, CCL4L1, THBS3, VPS52, COPG2, UGT1A6, AGBL4, NFAT5, IQCH, POU5F1B, HOXA11, CNOT2, ATG13, ANKRD13D, UGT1A3, NOX4, AK4P3, ERBIN, PRPF31, PDP2, SAPCD1,
SSX7, FANK1, ZNF473, SEL1L3, SEMA6D, HSD11B1, H2AZ2, ATP6V0E2, SPATA6, ZCCHC10, DPP4, NEK7, BCOR, SCARF1, SF1, ABHD16A, ZDHHC3, TRAP1, CAPN7, UGT1A9, NRIP1, DRC4, ICA1, ARHGAP18, SPTLC1,
GPRIN2, BABAM2, ATP11A, SLC25A13, FERD3L, SSX2, ADAMTS19, CATIP, RGL2, ALG13, BTD, RAPGEF3, GLYCTK, UNC45A, FETUB, G6PC3, GRK3, USH2A, PLAGL1, POU5F1, KCNJ14, PANK2, SLC44A3, CCL23, FZD3,
SART1, COLQ, SYTL4, SLCO4A1, DAW1, GFPT1, CRAT, TXNDC12, ACTC1, DLC1, NKX2-1, WEE2, CDH4, ISM1, CCL4, UGT1A8, DHRS4, GPRASP2, WNK3, DHFR, PRKY, SHBG, PRSS56, WDR24, SSX4,
ALOX12B, SSX1, WFS1, SSX3, TMEM131, GLB1L, ARMCX5-GPRASP2, CALCOCO1, GRIP1, PRR29, RRAGC, AK4, CBR3, IGSF1, TCERG1L, SYNC, MATN1, CNN2, ANKRD13C, ADAMTS15, ADGRV1, OPN1MW2, PCBD2, PPT2, CCL4L2,
LPP, NEBL, G0S2, JAK1, ELFN2, RAE1, PCGF1, TEPSIN, ALDH7A1, SYT15, SLC4A3, NUMA1, WBP2NL, ELP4, HACL1, DHRS4L1, DHRS4L2, TNS2, HRG, EGFLAM, TP73, DGAT2, SUSD3, COPS8, CATSPERT,
WDR81, RBKS, CD79A, PDZD7, SSX8P, CRADD, MYLK, FUT1, TTC9, SYT15B, ERG, EZH2, KCNJ10, AHI1, DCAF11, COL25A1, DCST1, OPN1MW, HOXC4, ST3GAL3, TTN, CDYL, TENM4, SNX14, MYCBP,
COBLL1

Set: PMC3412851-pone.0042377.s001.xls-109T Vs 109N down-Unnamed 22
Study: PMC3412851
